Organism: Homo sapiens
Source: DisGeNET, all sources
Class: Disease or Syndrome

Score below 0.1, mostly text-mined (6):
- GNB3 (G protein subunit beta 3)
- NOS3 (nitric oxide synthase 3)
- ARG2 (arginase 2)
- ACE (angiotensin I converting enzyme)
- MTHFR (methylenetetrahydrofolate reductase)
- PDE5A (phosphodiesterase 5A)

Disease: Vasculogenic erectile dysfunction
UMLS: C3647902
